GO term: coenzyme A diphosphatase activity
Species: Candida albicans SC5314
Database: Gene Ontology annotations
Description: Catalysis of the reaction: an acyl-coenzyme A or its derivatives + H2O = adenosine 3',5'-bisphosphate + an acyl-4'-phosphopantetheine + 2 H+. This reaction can also use coenzyme A as a substrate.
Identifier: GO:0010945
Parent terms: is a pyrophosphatase activity
Aspect: molecular function
Evidence codes: IBA biological aspect of ancestor

Genes annotated directly (1):
- PCD1 (8-oxo-dGTP diphosphatase): enables, IBA
